# negative regulation of cell proliferation in midbrain

Organism: Sus scrofa
Source: Gene Ontology annotations
Aspect: biological process
Evidence codes: IEA electronic annotation

Any process that stops, prevents or reduces the frequency, rate or extent of cell proliferation in midbrain.

Genes annotated directly (1):
- WNT5A (Wnt family member 5A): involved in, IEA

Identifier: GO:1904934
Synonyms: down regulation of cell proliferation in mesencephalon; down regulation of cell proliferation in midbrain; down-regulation of cell proliferation in mesencephalon; down-regulation of cell proliferation in midbrain; downregulation of cell proliferation in mesencephalon; downregulation of cell proliferation in midbrain
Parent terms: is a regulation of cell proliferation in midbrain; is a negative regulation of neural precursor cell proliferation
Regulates: negatively regulates cell proliferation in midbrain
